microRNA set: spliceosomal snRNP assembly (GO:0000387)
Species: Mus musculus
Database: miEAA, GO Annotations indirect mature

microRNAs (23):
mmu-miR-129-1-3p, mmu-miR-3105-5p, mmu-miR-425-5p, mmu-miR-298-5p, mmu-miR-590-3p, mmu-miR-151-3p, mmu-miR-1971, mmu-miR-3969, mmu-miR-541-5p, mmu-miR-3079-3p, mmu-miR-3971, mmu-miR-15a-5p, mmu-miR-411-5p, mmu-miR-3085-3p, mmu-miR-3064-5p, mmu-miR-1896, mmu-miR-325-3p, mmu-miR-1981-5p, mmu-miR-5133, mmu-miR-3110-5p, mmu-miR-139-5p, mmu-miR-5125, mmu-miR-129-2-3p
